# PAN3 (poly(A) specific ribonuclease subunit PAN3)

Organism: Homo sapiens
Source: KEA3, prePPI library
Content: binding partners predicted by PrePPI

Interacting proteins (123):
- CHEK2 (checkpoint kinase 2)
- KLHL27 (kelch like family member 27)
- STK4 (serine/threonine kinase 4)
- HNRNPD (heterogeneous nuclear ribonucleoprotein D)
- CDK4 (cyclin dependent kinase 4)
- SCYL2 (SCY1 like pseudokinase 2)
- CCNK (cyclin K)
- XPO1 (exportin 1)
- PABPC1L (poly(A) binding protein cytoplasmic 1 like)
- ZHX2 (zinc fingers and homeoboxes 2)
- PRKCQ (protein kinase C theta)
- PLK4 (polo like kinase 4)
- CDC14A (cell division cycle 14A)
- UBR5 (ubiquitin protein ligase E3 component n-recognin 5)
- ELAVL1 (ELAV like RNA binding protein 1)
- USP7 (ubiquitin specific peptidase 7)
- PAN2 (poly(A) specific ribonuclease subunit PAN2)
- PIK3R4 (phosphoinositide-3-kinase regulatory subunit 4)
- UPF3B (UPF3B regulator of nonsense mediated mRNA decay)
- RBM8A (RNA binding motif protein 8A)
- DNA2 (DNA replication helicase/nuclease 2)
- ACLY (ATP citrate lyase)
- CSNK1A1 (casein kinase 1 alpha 1)
- ERN2 (endoplasmic reticulum to nucleus signaling 2)
- RBM22 (RNA binding motif protein 22)
- CCNG2 (cyclin G2)
- PNPT1 (polyribonucleotide nucleotidyltransferase 1)
- PTBP2 (polypyrimidine tract binding protein 2)
- ROCK2 (Rho associated coiled-coil containing protein kinase 2)
- TEC (tec protein tyrosine kinase)
- MIB1 (MIB E3 ubiquitin protein ligase 1)
- TENT4B (terminal nucleotidyltransferase 4B)
- HIPK3 (homeodomain interacting protein kinase 3)
- DROSHA (drosha ribonuclease III)
- UPF1 (UPF1 RNA helicase and ATPase)
- MAP3K5 (mitogen-activated protein kinase kinase kinase 5)
- MAP4K3 (mitogen-activated protein kinase kinase kinase kinase 3)
- UPF3A (UPF3A regulator of nonsense mediated mRNA decay)
- YWHAB (tyrosine 3-monooxygenase/tryptophan 5-monooxygenase activation protein beta)
- IFT88 (intraflagellar transport 88)
- MAP4K5 (mitogen-activated protein kinase kinase kinase kinase 5)
- PABPC1 (poly(A) binding protein cytoplasmic 1)
- PKN2 (protein kinase N2)
- ANKRD10 (ankyrin repeat domain 10)
- MAP3K1 (mitogen-activated protein kinase kinase kinase 1)
- TUT7 (terminal uridylyl transferase 7)
- UPF2 (UPF2 regulator of nonsense mediated mRNA decay)
- DCP1A (decapping mRNA 1A)
- ROCK1 (Rho associated coiled-coil containing protein kinase 1)
- CDK6 (cyclin dependent kinase 6)
- EXOSC10 (exosome component 10)
- LATS1 (large tumor suppressor kinase 1)
- CDC14B (cell division cycle 14B)
- TNRC6A (trinucleotide repeat containing adaptor 6A)
- PPP1R12A (protein phosphatase 1 regulatory subunit 12A)
- SMG5 (SMG5 nonsense mediated mRNA decay factor)
- PABPC3 (poly(A) binding protein cytoplasmic 3)
- GSPT1 (G1 to S phase transition 1)
- RNASEL (ribonuclease L)
- HNRNPK (heterogeneous nuclear ribonucleoprotein K)
- AKT3 (AKT serine/threonine kinase 3)
- CSNK1D (casein kinase 1 delta)
- CCNG1 (cyclin G1)
- CELF1 (CUGBP Elav-like family member 1)
- PARN (poly(A)-specific ribonuclease)
- HECTD1 (HECT domain E3 ubiquitin protein ligase 1)
- MARK3 (microtubule affinity regulating kinase 3)
- PRP4K (pre-mRNA processing factor kinase PRP4K)
- DCP2 (decapping mRNA 2)
- PRKACB (protein kinase cAMP-activated catalytic subunit beta)
- PABPN1 (poly(A) binding protein nuclear 1)
- AGO3 (argonaute RISC catalytic component 3)
- BARD1 (BRCA1 associated RING domain 1)
- SRSF1 (serine and arginine rich splicing factor 1)
- MLH1 (mutL homolog 1)
- XRN1 (5'-3' exoribonuclease 1)
- DCPS (decapping enzyme, scavenger)
- NCBP2 (nuclear cap binding protein subunit 2)
- STK38 (serine/threonine kinase 38)
- CDC42BPB (CDC42 binding protein kinase beta)
- PIK3CA (phosphatidylinositol-4,5-bisphosphate 3-kinase catalytic subunit alpha)
- MAP3K2 (mitogen-activated protein kinase kinase kinase 2)
- ANKRD28 (ankyrin repeat domain 28)
- TNRC6B (trinucleotide repeat containing adaptor 6B)
- SMG1 (SMG1 nonsense mediated mRNA decay associated PI3K related kinase)
- MTPAP (mitochondrial poly(A) polymerase)
- AGO1 (argonaute RISC component 1)
- SVIL (supervillin)
- STX16 (syntaxin 16)
- AUH (AU RNA binding methylglutaconyl-CoA hydratase)
- SRPK1 (SRSF protein kinase 1)
- AGO4 (argonaute RISC component 4)
- NCBP1 (nuclear cap binding protein subunit 1)
- ATM (ATM serine/threonine kinase)
- HACE1 (HECT domain and ankyrin repeat containing E3 ubiquitin protein ligase 1)
- TLK1 (tousled like kinase 1)
- SKP1 (S-phase kinase associated protein 1)
- PRKAA1 (protein kinase AMP-activated catalytic subunit alpha 1)
- CCND2 (cyclin D2)
- LATS2 (large tumor suppressor kinase 2)
- SPOP (speckle type BTB/POZ protein)
- ZDHHC17 (zDHHC palmitoyltransferase 17)
- HIPK1 (homeodomain interacting protein kinase 1)
- TENT2 (terminal nucleotidyltransferase 2)
- STK38L (serine/threonine kinase 38 like)
- PRKD3 (protein kinase D3)
- RNPS1 (RNA binding protein with serine rich domain 1)
- ANKRD44 (ankyrin repeat domain 44)
- PRKCA (protein kinase C alpha)
- DYRK1A (dual specificity tyrosine phosphorylation regulated kinase 1A)
- SGK3 (serum/glucocorticoid regulated kinase family member 3)
- TNKS2 (tankyrase 2)
- NEK9 (NIMA related kinase 9)
- MAD2L2 (mitotic arrest deficient 2 like 2)
- CCNB1 (cyclin B1)
- PABPC4 (poly(A) binding protein cytoplasmic 4)
- CCNT2 (cyclin T2)
- TBCK (TBC1 domain containing kinase)
- TNRC6C (trinucleotide repeat containing adaptor 6C)
- SMG7 (SMG7 nonsense mediated mRNA decay factor)
- TUT4 (terminal uridylyl transferase 4)
- CCNB2 (cyclin B2)
- ABI1 (abl interactor 1)
